# Efferent Arteriole Endothelial cell, kidney

Organism: Homo sapiens
Source: Human Reference Atlas ASCT+B tables
Organ: kidney
References: PMID:31249312, PMCID:PMC6597610; https://doi.org/10.1038/s41467-019-10861-2; https://doi.org/10.1172/jci.insight.133267

Gene markers (6):
- ADAMTS6 (ADAM metallopeptidase with thrombospondin type 1 motif 6)
- PALMD (palmdelphin)
- SERPINE2 (serpin family E member 2)
- SLC14A1 (solute carrier family 14 member 1 (Kidd blood group))
- SOX17 (SRY-box transcription factor 17)
- TM4SF1 (transmembrane 4 L six family member 1)

Protein markers (1):
PECAM1

Located in: Efferent Arteriole
